Organism: Caenorhabditis elegans
Source: Gene Ontology annotations
Aspect: cellular component
Evidence codes: IBA biological aspect of ancestor; ISS sequence or structural similarity

Genes annotated directly (2):
- aos-1 (SUMO-activating enzyme subunit aos-1): part of, IBA; ISS PMID:11806825
- uba-2 (SUMO-activating enzyme subunit uba-2): part of, IBA; ISS PMID:11806825

GO term: SUMO activating enzyme complex
A conserved heterodimeric complex with SUMO activating enzyme activity.
Identifier: GO:0031510
Synonyms: SAE; SUMO E1 activator enzyme complex
Parent terms: is a nuclear protein-containing complex; is a catalytic complex
